microRNA set: UGCAGUC
Species: Mus musculus
Database: miEAA, miRBase Seed family mature

microRNAs (1):
- mmu-miR-682
